Organism: Homo sapiens
Source: Harmonizome dataset TargetScan Predicted Nonconserved microRNA Targets
Set type: microRNA
Association: target gene-microRNA associations predicted using nonconserved miRNA seed sequences
Measurement: association by computational motif search

Genes (70):
EPHA4, ATRNL1, RNF43, TRIM22, PELO, ADGRD1, TUBA1C, ZNF292, PLPP7, SRSF11, LTAP1, MIER3, CDK2, TSPAN18, IL32, TMCO1, ST18, TSPAN9, STK10, REEP3, FRZB, ROCK2, TUB, DNAJC10, TMEM167A,
NXPE3, ITFG2, GTF2F2, RBM17, TJP1, TERB2, GXYLT1, TTLL6, ERLIN2, GJB4, PTPN14, DCAF6, MET, SLC16A14, RAB7A, RNF19B, SLC35F1, CCT2, EIF4E3, DHTKD1, ADGRG2, HECTD1, MTMR2, DNAJB14, MICAL3,
SCOC, FRY, ZNF382, BSN, RWDD4, FEM1A, AHCYL2, XKRY, TASOR, HNMT, MRPS18B, FEN1, XKRYP7, NEDD9, ABI2, CENPBD1P, ZNF605, SGSM1, ENOSF1, PROK2

Gene set: hsa-miR-548al
Link: http://www.targetscan.org/cgi-bin/targetscan/vert_70/targetscan.cgi?mirg=hsa-miR-548al
